Organism: Mus musculus
Source: Gene Ontology annotations
Aspect: biological process
Evidence codes: IEA electronic annotation; ISO sequence orthology; ISS sequence or structural similarity; NAS non-traceable author statement

Genes annotated directly (6):
- Incenp (inner centromere protein): involved in, NAS PMID:17956729
- Aurkb (aurora kinase B): involved in, NAS PMID:17956729
- Cdca8 (cell division cycle associated 8): involved in, NAS PMID:17956729
- Mad2l1 (MAD2 mitotic arrest deficient-like 1): involved in, IEA; ISO
- Tpr (translocated promoter region, nuclear basket protein): involved in, ISS; ISO
- Birc5 (baculoviral IAP repeat-containing 5): involved in, NAS PMID:17956729

Genes annotated directly: involved in, ISS; IEA; ISO (5):
Dync1li1, Gen1, Mad1l1, Ndc80, Xrcc3

Complexes and other annotated entities (1):
- Chromosomal passenger complex: involved in, NAS PMID:17956729

GO term: positive regulation of mitotic cell cycle spindle assembly checkpoint
Any process that increases the rate, frequency, or extent of the mitotic cell cycle spindle assembly checkpoint, a cell cycle checkpoint that delays the metaphase/anaphase transition of a mitotic nuclear division until the spindle is correctly assembled and chromosomes are attached to the spindle.
Identifier: GO:0090267
Parent terms: is a positive regulation of cell cycle process; is a positive regulation of spindle checkpoint; is a regulation of mitotic cell cycle spindle assembly checkpoint
Regulates: positively regulates mitotic spindle assembly checkpoint signaling
